Fraser syndrome 1
Xenopus laevis, Alliance of Genome Resources disease annotations

A Fraser syndrome that has material basis in homozygous or compound heterozygous mutation in the FRAS1 gene on chromosome 4q21.21.

Identifier: DOID:0111405
Synonyms: CRYPTOPHTHALMOS SYNDROME; FRAS1-RELATED DISORDERS; FRASRS1
Parent terms: is a Fraser syndrome
Evidence codes: IEA electronic annotation

Associated genes (2):
- fras1.L (Fraser extracellular matrix complex subunit 1 L homeolog): implicated via orthology, IEA based on FRAS1 (Hsa)
- fras1.S (Fraser extracellular matrix complex subunit 1 S homeolog): implicated via orthology, IEA based on FRAS1 (Hsa)
